# PMC7099488 F1

Organism: Homo sapiens
Source: Enrichr library PFOCR Pathways 2023
Set type: genes read from a pathway figure of a published paper
Resource: https://pfocr.wikipathways.org/

Genes (9):
- BAAT (bile acid-CoA:amino acid N-acyltransferase)
- CYP7B1 (cytochrome P450 family 7 subfamily B member 1)
- CYP8B1 (cytochrome P450 family 8 subfamily B member 1)
- CYP39A1 (cytochrome P450 family 39 subfamily A member 1)
- CH25H (cholesterol 25-hydroxylase)
- CYP46A1 (cytochrome P450 family 46 subfamily A member 1)
- CYP7A1 (cytochrome P450 family 7 subfamily A member 1)
- CYP27A1 (cytochrome P450 family 27 subfamily A member 1)
- GCA (grancalcin)

Study: PMC7099488
